hereditary sensory and autonomic neuropathy type 7
Drosophila melanogaster, Alliance of Genome Resources disease annotations

A hereditary sensory and autonomic neuropathy characterized by insensitivity to pain, mild muscle weakness, delayed motor development, hyperhidrosis and gastrointestinal dysfunction that has material basis in heterozygous mutation in the SCN11A gene on chromosome 3p22.

Identifier: DOID:0070149
Synonyms: congenital insensitivity to pain with gastrointestinal dysfunction and hyperhidrosis; hereditary sensory and autonomic neuropathy, type VII; HSAN7; HSAN VII
Parent terms: is a hereditary sensory and autonomic neuropathy; is a autosomal dominant disease; is a Congenital Pain Insensitivity
Evidence codes: IEA electronic annotation

Associated genes (1):
- para (paralytic): implicated via orthology, IEA based on SCN11A (Hsa), Scn11a (Mmu)
